Organism: Mus musculus
Source: Mouse Genome Informatics, Mammalian Phenotype annotations of single-gene genotypes

Genes whose perturbation gives this phenotype (40):
- Adipoq (adiponectin, C1Q and collagen domain containing): Adipoq<tm1Ish>/Adipoq<tm1Ish> PMID:23684624
- Adrb2 (adrenergic receptor, beta 2): Adrb2<tm1Bkk>/Adrb2<tm1Bkk> PMID:15724149
- Ager (advanced glycosylation end product-specific receptor): Ager<tm1.1Arnd>/Ager<tm1.1Arnd> PMID:16403440
- Calcr (calcitonin receptor): Calcr<tm1Dgal>/Calcr<+> PMID:14970190
- Cd14 (CD14 antigen): Cd14<tm1Frm>/Cd14<tm1Frm> PMID:15208271
- Clcn7 (chloride channel, voltage-sensitive 7): Clcn7<tm1.1Teti>/Clcn7<+> PMID:24185277
- Csf1 (colony stimulating factor 1 (macrophage)): Csf1<tm1.2Sabw>/Csf1<tm1.2Sabw> PMID:21958845
- Cxxc5 (CXXC finger 5): Cxxc5<tm1Kych>/Cxxc5<tm1Kych> PMID:25633194
- Dcstamp (dendrocyte expressed seven transmembrane protein): Dcstamp<tm1Suda>/Dcstamp<tm1Suda> PMID:16061724
- Gab2 (growth factor receptor bound protein 2-associated protein 2): Gab2<tm1Pngr>/Gab2<tm1Pngr> PMID:15750601
- Gcm2 (glial cells missing homolog 2): Gcm2<tm1Kry>/Gcm2<tm1Kry> PMID:10910362
- Gsk3b (glycogen synthase kinase 3 beta): Gsk3b<tm1Jrw>/Gsk3b<+> PMID:17786208
- Gt(ROSA)26Sor (gene trap ROSA 26, Philippe Soriano): Gt(ROSA)26Sor<tm1(tetO-RNAi:Hivep3)Glm>/Gt(ROSA)26Sor<+> PMID:23945236
- Gulp1 (GULP, engulfment adaptor PTB domain containing 1): Gulp1<tm1.2Kimj>/Gulp1<tm1.2Kimj> PMID:36870066
- Hivep3 (human immunodeficiency virus type I enhancer binding protein 3): Hivep3<tm1Glm>/Hivep3<tm1Glm> PMID:16728642; Hivep3<tm2Glm>/Hivep3<tm2Glm> PMID:23945236
- Htr1b (5-hydroxytryptamine (serotonin) receptor 1B): Htr1b<tm1Rhn>/Htr1b<tm1Rhn> PMID:19041748; Htr1b<tm1Rhn>/Htr1b<+> PMID:19041748
- Khdrbs1 (KH domain containing, RNA binding, signal transduction associated 1): Khdrbs1<tm1Rchd>/Khdrbs1<tm1Rchd> PMID:16362077
- Lep (leptin): Lep<ob>/Lep<ob> PMID:10660043; Lep<tm1Kry>/Lep<tm1Kry> PMID:14978271; Lep<ob>/Lep<+> PMID:10660043
- Lrp5 (low density lipoprotein receptor-related protein 5): Lrp5<tm2.1Mawa>/Lrp5<+> PMID:21602802; Lrp5<tm1.1Mawa>/Lrp5<+> PMID:21602802; Lrp5<tm1.1Mawa>/Lrp5<tm1.1Mawa> PMID:21602802; 1 more
- Matn3 (matrilin 3): Matn3<tm1Brd>/Matn3<tm1Brd> PMID:16877353
- Mc4r (melanocortin 4 receptor): Mc4r<tm1Dhu>/Mc4r<tm1Dhu> PMID:15724149
- Nbr1 (NBR1, autophagy cargo receptor): Nbr1<tm1Whca>/Nbr1<tm1Whca> PMID:20616007
- Per1 (period circadian clock 1): Per1<tm1Brd>/Per1<tm1Brd> PMID:16143109
- Pgr (progesterone receptor): Pgr<tm1Bwo>/Pgr<tm1Bwo> PMID:18276762
- Plekho1 (pleckstrin homology domain containing O1): Plekho1<tm1Fhe>/Plekho1<tm1Fhe> PMID:18641638
- Sbno2 (strawberry notch 2): Sbno2<tm1.1Aki>/Sbno2<tm1.1Aki> PMID:23980096
- Selenow (selenoprotein W): Selenow<em#Hwl>/Selenow<em#Hwl> PMID:33859201
- Sh3bp2 (SH3-domain binding protein 2): Sh3bp2<tm1c(KOMP)Wtsi>/Sh3bp2<tm1c(KOMP)Wtsi> PMID:28287403
- Sost (sclerostin): Sost<tm1Paz>/Sost<tm1Paz> PMID:24225945; Sost<tm1(KOMP)Vlcg>/Sost<tm1(KOMP)Vlcg> PMID:22886088; Sost<tm1Lhe>/Sost<tm1Lhe> PMID:19419300; 2 more
- Sostdc1 (sclerostin domain containing 1): Sostdc1<tm1Snd>/Sostdc1<tm1Snd> PMID:24789067
- Stat1 (signal transducer and activator of transcription 1): Stat1<tm1Rds>/Stat1<tm1Rds> PMID:12923053
- Tars3 (threonyl-tRNA synthetase 3): Tars3<em1Smoc>/Tars3<em1Smoc> PMID:37059185
- Thra (thyroid hormone receptor alpha): Thra<tm2Jas>/Thra<tm2Jas> PMID:17327419
- Tlr4 (toll-like receptor 4): Tlr4<Lps-d>/Tlr4<Lps-d> PMID:15208271; Tlr4<lps-del>/Tlr4<lps-del> PMID:15208271
- Tm4sf19 (transmembrane 4 L six family member 19): Tm4sf19<em1Sjkm>/Tm4sf19<em1Sjkm> PMID:38016540; Tm4sf19<em2Sjkm>/Tm4sf19<em2Sjkm> PMID:38016540
- Tmem64 (transmembrane protein 64): Tmem64<Gt(SYA242)Byg>/Tmem64<Gt(SYA242)Byg> PMID:23395171
- Tnfsf11 (tumor necrosis factor (ligand) superfamily, member 11): Tnfsf11<tles>/Tnfsf11<tm1Pngr> PMID:22068587
- Tob1 (transducer of ErbB-2.1): Tob1<tm1Tya>/Tob1<tm1Tya> PMID:11163184
- Tyrobp (TYRO protein tyrosine kinase binding protein): Tyrobp<tm1.1Viv>/Tyrobp<tm1.1Viv> PMID:15632019
- Vdr (vitamin D (1,25-dihydroxyvitamin D3) receptor): Vdr<tm2.1Ska>/Vdr<+> PMID:23389957; Vdr<tm1Mbd>/Vdr<+> PMID:23389957

Further genes annotated to more specific terms (42):
- Acp5 (acid phosphatase 5, tartrate resistant)
- Atp6v0d2 (ATPase, H+ transporting, lysosomal V0 subunit D2)
- Ccdc154 (coiled-coil domain containing 154)
- Col1a1 (collagen, type I, alpha 1)
- Csf1r (colony stimulating factor 1 receptor)
- Ctsk (cathepsin K)
- Esrra (estrogen related receptor, alpha)
- Fermt3 (fermitin family member 3)
- Fndc5 (fibronectin type III domain containing 5)
- Fos (Fos proto-oncogene, AP-1 transcription factor subunit)
- Gsn (gelsolin)
- Hcst (hematopoietic cell signal transducer)
- Jdp2 (Jun dimerization protein 2)
- Kl (klotho)
- Lgals3 (lectin, galactose binding, soluble 3)
- Lrrk1 (leucine-rich repeat kinase 1)
- Ltbp3 (latent transforming growth factor beta binding protein 3)
- Mitf (melanogenesis associated transcription factor)
- Mmp13 (matrix metallopeptidase 13)
- Mmp9 (matrix metallopeptidase 9)
- Nfe2 (nuclear factor, erythroid derived 2)
- Nfkb2 (nuclear factor of kappa light polypeptide gene enhancer in B cells 2, p49/p100)
- Nos2 (nitric oxide synthase 2, inducible)
- Npffr2 (neuropeptide FF receptor 2)
- Ostm1 (osteopetrosis associated transmembrane protein 1)
- Pcdh7 (protocadherin 7)
- Plekhm1 (pleckstrin homology and RUN domain containing M1)
- Plxna1 (plexin A1)
- Pparg (peroxisome proliferator activated receptor gamma)
- Rin3 (Ras and Rab interactor 3)
- Sfrp4 (secreted frizzled-related protein 4)
- Siglec15 (sialic acid binding Ig-like lectin 15)
- Smurf1 (SMAD specific E3 ubiquitin protein ligase 1)
- Snx10 (sorting nexin 10)
- Spi1 (Spi-1 proto-oncogene)
- Spon1 (spondin 1, (f-spondin) extracellular matrix protein)
- Src (src proto-oncogene, non-receptor tyrosine kinase)
- Tcirg1 (T cell, immune regulator 1, ATPase, H+ transporting, lysosomal V0 protein A3)
- Tnfrsf11a (tumor necrosis factor receptor superfamily, member 11a, NFKB activator)
- Traf6 (TNF receptor-associated factor 6)
- Trp53 (transformation related protein 53)
- Zfp467 (zinc finger protein 467)

Phenotype: increased bone mass
an increase in the total amount of bone tissue contained in the skeleton
Identifier: MP:0005605
Parent terms: is a abnormal bone structure
Child terms with annotated genes: osteopetrosis (34); increased trabecular bone mass (26); increased compact bone mass (6)
